A-431
Homo sapiens, Enrichr library DepMap CRISPR GeneDependency CellLines 2023

Set type: genes whose CRISPR knockout reduces the fitness of a cancer cell line
Resource: https://depmap.org/

Genes (389):
ADAM11, ADAMTSL5, ADAT2, ADAT3, AIFM1, ALG10B, ALG5, ALG6, ALG8, ALX3, AMBRA1, AMY2A, ANKRD11, ANKRD49, APH1A, ARF1, ARHGEF5, ARHGEF7, ARPC2, ASNS, ATP6V0A1, ATP6V0E1, ATXN10, AURKAIP1, B3GAT3,
BAG6, BCL2L2, BCS1L, BIRC6, BRAT1, BRCA1, BRCA2, BRD2, C18ORF21, C19orf25, C1QBP, C1QTNF4, C9orf78, CAB39, CAND1, CARM1, CCDC144A, CCDC51, CCDC88B, CD151, CD2BP2, CENPP, CEP85, CEPT1, CERS2,
CIT, CKAP2L, CLK2, CLPX, COA5, COA6, COASY, COG2, COX10, COX6C, CRAMP1, CTBP2, CYC1, DDN, DDX1, DDX19A, DHX30, DICER1, DNAJA1, DNAJB11, DNAJB12, DNAJB6, DNAJC19, DNAJC7, DNLZ,
DOLK, DOLPP1, DPH1, DPH2, DPM1, DPM2, DPM3, DROSHA, DYNC1LI2, DYRK1A, EDF1, EED, EFR3A, EGFR, EIF2AK4, EIF5AL1, ENO1, EPC1, ERBB2, ERBB3, EXOC8, EXT1, EXT2, EXTL3, FAAP100,
FARS2, FERMT1, FIS1, FLII, FOSL1, GAB1, GADD45GIP1, GANAB, GCN1, GET4, GFM1, GIGYF2, GJA3, GLRX5, GOLGA6D, GOLGA8N, GOLGA8R, GPAT2, GPR20, GRK2, H2AC7, H2BC3, H3-3B, H3C11, H3C4,
HAPLN2, HECTD1, HJV, HNRNPA1, HNRNPA2B1, HSD17B10, HSF1, HUS1, IBA57, ICE2, IFITM2, IGLON5, INHBE, INS, INTS10, INTS13, INTS14, INTS15, JMJD6, JUNB, KCNJ9, KDM8, KIAA2013, KIF14, KIFBP,
KLF5, KLHL12, KMT2D, KNTC1, KPNA6, KRTAP5-3, KRTCAP2, LAMTOR4, LARS2, LCE1B, LCMT1, LIN37, LTB4R2, LUC7L2, MARCHF5, MBTD1, MED25, METTL1, METTL17, MICOS10, MIOS, MIX23, MKI67, MRE11, MRPL12,
MRPL15, MRPL16, MRPL17, MRPL20, MRPL23, MRPL24, MRPL28, MRPL47, MRPL48, MRPL51, MRPL54, MRPL58, MRPS18B, MRPS25, MRPS26, MRPS27, MRPS31, MRPS35, MRPS6, MRPS7, MRPS9, MTMR4, MYBL2, MYO15A, MYO1H,
MYRF, NACA2, NARS2, NCDN, NCKAP1, NCOA4, NDE1, NDUFA13, NDUFA2, NFKBIE, NPB, NPEPPS, NR2C2AP, NSMCE1, NSMCE2, NUP35, NUP58, NXT1, OR4C46, OR4K1, OR4N2, ORC3, OST4, PAN2, PARS2,
PCNX3, PDCD5, PDCD6, PDCL3, PDE12, PEX39, PFDN4, PIGH, PIGV, PIK3CA, PIK3R2, PITRM1, PKN2, PLCB3, PMM2, PNISR, POLG, POLG2, POLR1G, POT1, POTEH, PPA2, PPIH, PPME1, PRAMEF18,
PRAMEF20, PRKCSH, PRORP, PRR3, PRRC2A, PSENEN, PSMG1, PTAR1, PTCD1, PTP4A2, QRSL1, RAB10, RAB35, RAB6A, RABIF, RAC3, RAPGEFL1, RARS2, RASGRP2, RBM10, RBM18, RBM5, RCC1L, RCOR2, RELA,
RER1, RGP1, RHOA, RICTOR, RMI2, RNF123, RNF181, RNF40, RPRD1B, RPUSD4, RRAGA, RRAGC, RSAD1, RSPH9, RTRAF, RTTN, SAMD4B, SCYL1, SETDB1, SLC25A26, SLC25A28, SLC25A46, SLC25A5, SLC33A1, SLC35B2,
SLC39A10, SLC4A7, SLF1, SMIM3, SNAI2, SNRNP48, SOWAHC, SPAG5, SPINT2, SPNS1, SPTSSA, SSBP1, SSR2, STAMBP, STARD7, STT3A, STX4, STXBP3, SUCO, SUZ12, SYNCRIP, TACC3, TAF1D, TBL1XR1, TCERG1,
TEAD1, TEN1, TFAP4, TGFBR1, THOC6, TIMM8A, TIPARP, TIPRL, TMEM165, TMEM245, TNFRSF8, TNPO1, TOR2A, TP63, TPRKB, TRIM28, TRMT10C, TRUB2, TSC22D2, TSEN34, TSLIG3B, TTBK1, TTLL5, TWNK, TXNDC9,
TXNRD1, UAP1, UBA6, UBE2A, UBE2H, UBE2S, UBR2, UBR5, UFM1, UGP2, UPF3B, UQCRB, USE1, UTP14A, VCL, VEZT, VMA21, VOPP1, VPS4B, VPS52, VPS53, VPS54, WAC, WBP4, WDR26,
WDR4, WWTR1, XYLT2, YEATS2, YJEFN3, ZC3H10, ZC3H13, ZC3H3, ZFP36L1, ZFP36L2, ZFX, ZNF468, ZRANB1, ZW10
